MP:0001943 abnormal respiration
Mus musculus, Enrichr library MGI Mammalian Phenotype 2017

Set type: genes associated with a phenotype

Genes (29):
Kcnk5, Phox2b, Hmox2, Dnah11, Fut8, Mafb, Prrx1, Fgfr2, Myf5, Mks1, Hmgn5, Adgrf5, Hnf4g, Scg5, Ndn, Lbr, Ache, Nfib, Odad2, Ednra, Grin1, Edaradd, Arhgap5, Adamtsl2, Dscam,
Mecp2, Fbn1, Phox2a, Aff4
